Organism: Homo sapiens
Source: miEAA, NPInter mature

microRNAs (20):
hsa-miR-759, hsa-miR-1976, hsa-miR-449c-3p, hsa-miR-647, hsa-miR-3126-3p, hsa-miR-1296-5p, hsa-miR-342-3p, hsa-miR-3144-3p, hsa-miR-7-2-3p, hsa-miR-574-3p, hsa-miR-382-3p, hsa-miR-363-3p, hsa-miR-423-3p, hsa-miR-370-3p, hsa-miR-4303, hsa-miR-20b-3p, hsa-miR-34b-3p, hsa-miR-608, hsa-miR-1293, hsa-miR-765

microRNA set: SYNE1
